Disease: Vitamin E Deficiency
Species: Homo sapiens
Database: DisGeNET, all sources
UMLS: C0042875
Class: Disease or Syndrome

Score 0.3 or more (1):
TTPA

Score 0.1 to 0.3 (1):
SLC4A1

Score below 0.1, mostly text-mined (4):
ALB CD36 FXN GPX4
